ZNF680 (zinc finger protein 680)
Homo sapiens, ChEA3 tissue library, pancreas

Content: genes co-expressed with the factor in samples of this tissue

Co-expressed genes (300):
SNX4, PPP1CC, ZNF461, ZNF138, KIAA1586, COPS2, DTWD2, MMADHC, PDSS2, ZNF595, ZNF678, ZNF92, SHLD2, ACSM6, UMAD1, TAS1R1, FAM220A, MYNN, HES7, TRDMT1, PPID, AC007318.5, RAP1BP2, THAP10, BCLAF1P2,
SYNJ2BP-COX16, KLHL27, CTD-2244C20.1, EFCAB10, RP5-933K21.2, DAOA, ZNF676, ICE1, ZNF43, NIFKP6, RP11-62E14.2, CTD-2313J17.3, HNRNPA1P5, RP5-1021I20.4, RPL29P33, CTD-2116N17.1, DIPK1A, MSTN, STPG2, STYX, RP11-117N2.2, RP11-432N13.2, SNX16, ZNF728, GRPEL2,
SRFBP1, CLPX, SPATA2P1, WDR17, HBS1L, NPM1P27, UBLCP1, ZNF107, C1GALT1C1L, RP11-302B13.5, EEF1A1P5, FTH1P20, DUS4L, ZNF737, TMED11P, HIGD1AP14, PAQR3, COPS4, NPM1P10, CTC-559E9.6, NPM1P32, DBF4P1, RP11-262D11.2, IQCB1, SRP72,
ZNF721, SF3A3P1, OR10AE1P, RP11-484L7.1, PALM2AKAP2, CNEP1R1, TRMO, PDE7B, PITPNB, IPO7P1, CTB-50E14.5, ZNF208, STAMBP, AZI2, LRRC40, RP11-255H23.2, AC092835.2, RP11-175B9.3, ASAH2, RAB28, H2BP1, ASTE1, ADH5P3, RPS27AP2, ZNF679,
RPS6P22, RP11-81H14.3, SPRTN, CTD-2571L23.9, MAPK6P2, RP11-953B20.2, MAGOH2P, RPS4XP18, CNOT7P2, C6orf163, EEF1A1P29, RP11-204C16.4, METTL15P3, PRELID3BP10, NIFKP2, RP3-399J4.1, RP11-680E19.1, HNRNPA1P7, ZNF569, AC078899.1, CTD-2272G21.2, AC013429.4, MRPL44, RP11-341D18.6, RP11-361A23.2,
PDLIM1P1, RP3-472M2.2, CROCCP5, CHIC1, GPATCH11P1, RP1-319M7.2, GUF1, RPL21P47, CTD-2015H6.2, RP11-182N22.7, RP11-88E18.1, RPL21P129, ST13P21, KLHL2P1, SLC25A15P2, ZNF736P5Y, ZNF735, DYM, RP11-101E19.8, RPL21P75, CTB-1I21.2, SPHAR, AC027612.1, PIGPP2, TOMM20P4,
RPL21P71, RP11-760D2.4, OR8B7P, CHCHD3P3, ZNF355P, IFNGR2, RP11-32B5.2, RP11-1082L8.1, RPL23AP78, RP11-162I7.2, ZNF736P6Y, RP5-837M10.1, RP11-791G16.4, RPL21P110, RP11-372K20.1, ADAM7, RP11-58H15.3, RP11-9D8.1, RP13-346H10.2, ZNF479, SLC25A6P3, ZNF725P, RP5-1053E7.3, RP11-10F11.2, AC002519.6,
RIOK2, RP11-57B24.2, CTD-2119L1.1, RP11-293D9.2, IL2, RPL23AP73, RP11-444J21.2, ACTG1P19, RP11-959F10.5, ADH5P2, LTV1, RP4-607J2.1, PIGPP3, RP11-47G4.1, ZFRP1, RPS26P3, METTL15, PTTG1P1, HSPD1P8, SUZ12, FAM8A3P, SRMP2, VDAC2P1, RP11-629O4.1, CLIC1P1,
CTD-2122P11.1, NFYAP1, RGPD4, RP11-317B3.2, HSPD1P1, RP11-58A17.2, RP11-225N10.3, ELK2BP, RAP1AP, FCF1P5, RP11-11C20.1, TOMM20P1, RPL23AP31, RPL23AP18, BRI3BPP1, CYP11A1, BEND3P2, ST13P15, RP11-813P10.2, RPL7P58, RPL21P109, RPL21P103, BTBD10P2, KLHL28, KCNIP4,
RP3-355L5.3, RP11-536C10.12, RP11-569A2.2, RPL23AP50, RP1-101G11.2, YBX1P3, YWHAZP7, NXT2, CTB-88F18.2, ZNF624, UBE2CP1, ST13P20, RNF139, FAM220BP, DSCR8, RPL7P50, HNRNPA1P66, OTULIN, RPL29P22, RP11-665C16.1, AL161905.1, ZNF682, RPL21P106, AC010412.1, AC022405.1,
GAPDHP76, TCP1P1, RP11-365D23.4, RP11-557F20.2, ST13P16, RP11-274J15.2, TPT1P14, HNRNPCP10, TNPO1P3, HNRNPA1P57, HSP90B3P, RP11-73M18.11, RPL21P136, RPL21P66, CTAGE15, RP11-3D23.1, CTC-250P20.1, RP11-203L2.3, CTC-360J11.6, SINHCAFP1, FKBP4P6, ZNF799, TFAMP1, RPL23AP52, RP4-792G4.3,
RNASE8, MED21, SMURF2P1, ADH5P4, RP11-439L8.2, PABPC1P2, RP11-432B6.3, RPS7P15, RAP1BP3, SC22CB-1E7.1, RBMXP1, RP11-136C24.1, WDR53, BTBD10P1, RP11-112N19.1, ULBP1, ZNF708, SMARCE1P2, RP3-509I19.1, RP11-211G3.2, RP1-281H8.3, AL356289.1, RP11-446E9.1, BMS1P17, CSGALNACT2
